Organism: Schizosaccharomyces pombe
Source: Gene Ontology annotations
Aspect: molecular function
Evidence codes: ISS sequence or structural similarity

Genes annotated directly (2):
- pet802 (S-adenosylmethionine transporter): enables, ISS
- pet801 (mitochondrial carrier, S-adenosylmethionine): enables, ISS

GO term: S-adenosyl-L-methionine:S-adenosyl-L-homocysteine antiporter activity
Catalysis of the reaction: S-adenosyl-L-homocysteine(out) + S-adenosyl-L-methionine(in) = S-adenosyl-L-homocysteine(in) + S-adenosyl-L-methionine(out).
Identifier: GO:0180003
Parent terms: is a S-adenosyl-L-methionine transmembrane transporter activity; is a amino acid transmembrane transporter activity; is a purine nucleoside transmembrane transporter activity; is a antiporter activity; is a carboxylic acid transmembrane transporter activity; is a modified amino acid transmembrane transporter activity
